# amino acid binding

Organism: Dictyostelium discoideum
Source: Gene Ontology annotations
Aspect: molecular function
Evidence codes: IEA electronic annotation

Binding to an amino acid, organic acids containing one or more amino substituents.

Genes annotated directly (1):
- pyr1-3 (aspartate carbamoyltransferase): enables, IEA

Further genes annotated to more specific terms (2):
DDB_G0279427, grlE

Identifier: GO:0016597
Parent terms: is a binding
Child terms with annotated genes: glutamate binding (1); L-leucine binding (1)
